TTLL11 (Homo sapiens): relations recorded in curated interaction databases

TTLL11 interacts with HNRNPL (BioGRID) [PMID 28611215]; HSCB (IntAct/BioGRID) [PMID 28380382]; KRT17 (BioGRID) [PMID 29859926]; MAPT (IntAct) [PMID 35063084]; MOV10 (BioGRID) [PMID 22658674]; RECQL4 (BioGRID) [PMID 29229926]; SHMT2 (BioGRID) [PMID 22658674]; TRIP4 (BioGRID) [PMID 27684187].